Relations of Homo sapiens RPL6 in curated interaction databases, through Pathway Commons (part 2 of 2)

RPL6 interacts with RPL29 (IntAct/BioGRID/HPRD) [PMID 6468376, 22939629, 25901680, 29143818, 33479117, 35831314]; RPL3 (IntAct/BioGRID) [PMID 22939629, 25901680, 26344197, 29143818, 33479117, 33961781]; RPL30 (IntAct/BioGRID/HPRD) [PMID 14743216, 22939629, 25901680, 26344197, 29143818, 33479117 and 2 more]; RPL31 (IntAct/BioGRID) [PMID 22939629, 25901680, 26344197, 29143818, 35831314]; RPL32 (IntAct/BioGRID) [PMID 25901680, 26344197, 29143818, 33479117]; RPL34 (IntAct/BioGRID) [PMID 25901680, 26344197, 29143818, 33479117]; RPL35 (IntAct/BioGRID) [PMID 22939629, 24981860, 25901680, 26344197, 29143818, 33479117]; RPL35A (IntAct/BioGRID) [PMID 25901680, 26344197, 29143818, 33479117]; RPL36 (IntAct/BioGRID) [PMID 22939629, 25901680, 26344197, 29143818, 33479117, 33961781]; RPL36A (IntAct) [PMID 25901680, 29143818, 33479117]; RPL37 (IntAct/BioGRID) [PMID 25901680, 29143818, 33479117, 35831314]; RPL37A (IntAct/BioGRID) [PMID 22939629, 25901680, 26344197, 28514442, 29143818, 33479117 and 1 more]; RPL38 (IntAct/BioGRID) [PMID 25901680, 26344197, 29143818, 33479117, 35831314]; RPL39 (IntAct) [PMID 25901680, 29143818, 33479117]; RPL3L (BioGRID) [PMID 22939629, 26344197]; RPL4 (IntAct/BioGRID/HPRD) [PMID 14743216, 22939629, 25901680, 26344197, 29143818, 33479117 and 3 more]; RPL41 (IntAct) [PMID 25901680, 29143818]; RPL5 (IntAct/BioGRID) [PMID 22939629, 25901680, 26344197, 29143818, 33479117, 35271311 and 1 more]; RPL7 (IntAct/BioGRID) [PMID 22939629, 25901680, 26344197, 29143818, 33479117]; RPL7A (IntAct/BioGRID) [PMID 22939629, 24981860, 25901680, 26344197, 29143818, 33479117 and 1 more]; RPL8 (IntAct/BioGRID/HPRD) [PMID 14743216, 22939629, 25901680, 26186194, 26344197, 29143818 and 1 more]; RPL9 (IntAct/BioGRID) [PMID 22939629, 25901680, 26344197, 29143818, 33479117, 35831314]; RPL9P7 (IntAct/BioGRID) [PMID 22939629, 25901680, 26344197, 29143818, 33479117, 35831314]; RPL9P8 (IntAct/BioGRID) [PMID 22939629, 25901680, 26344197, 29143818, 33479117, 35831314]; RPLP0 (BioGRID) [PMID 22939629, 26344197, 33961781, 35831314].
RPL6 interacts with RPLP0P6 (BioGRID) [PMID 22939629]; RPLP1 (BioGRID) [PMID 22939629, 26344197]; RPLP2 (BioGRID) [PMID 26344197, 35831314]; RPN1 (IntAct) [PMID 28877994]; RPRD1B (IntAct) [PMID 28877994]; RPS10 (IntAct/BioGRID) [PMID 25901680, 26344197, 29143818]; RPS10P5 (BioGRID) [PMID 22939629]; RPS11 (IntAct/BioGRID/HPRD) [PMID 14743216, 22939629, 25901680, 26344197, 29143818]; RPS12 (IntAct/BioGRID) [PMID 22939629, 26344197, 29143818]; RPS13 (IntAct/BioGRID/HPRD) [PMID 14743216, 22939629, 25901680, 26344197, 29143818]; RPS14 (IntAct/BioGRID) [PMID 22939629, 25901680, 26344197, 29143818]; RPS15 (IntAct/BioGRID) [PMID 22939629, 25901680, 26344197, 29143818]; RPS15A (IntAct/BioGRID) [PMID 22939629, 25901680, 26344197, 29143818]; RPS16 (IntAct/BioGRID) [PMID 22939629, 25901680, 26344197, 29143818, 35271311]; RPS17 (IntAct/BioGRID) [PMID 22939629, 25901680, 29143818]; RPS18 (IntAct/BioGRID) [PMID 25901680, 26344197, 29143818]; RPS19 (IntAct/BioGRID) [PMID 22939629, 25901680, 26344197, 29143818]; RPS2 (IntAct/BioGRID) [PMID 22939629, 25901680, 26344197, 29143818]; RPS20 (IntAct/BioGRID) [PMID 22939629, 25901680, 26344197, 29143818]; RPS21 (IntAct/BioGRID) [PMID 22939629, 25901680, 29143818]; RPS23 (IntAct/BioGRID) [PMID 22939629, 25901680, 26344197, 29143818]; RPS24 (IntAct/BioGRID) [PMID 22939629, 25901680, 29143818]; RPS25 (IntAct/BioGRID) [PMID 22939629, 25901680, 26344197, 29143818]; RPS26 (IntAct/BioGRID) [PMID 22939629, 25901680, 26344197, 29143818]; RPS27 (IntAct/BioGRID) [PMID 25901680, 26344197, 29143818].
RPL6 interacts with RPS27A (IntAct/BioGRID) [PMID 22939629, 25901680, 29143818]; RPS27L (BioGRID) [PMID 22939629]; RPS28 (IntAct/BioGRID) [PMID 22939629, 25901680, 29143818]; RPS29 (IntAct) [PMID 25901680, 29143818]; RPS3 (IntAct/BioGRID) [PMID 22939629, 25901680, 26344197, 29143818]; RPS3A (IntAct/BioGRID) [PMID 22939629, 25901680, 26344197, 29143818]; RPS4X (IntAct/BioGRID) [PMID 22939629, 25901680, 26344197, 29143818]; RPS5 (IntAct/BioGRID) [PMID 22939629, 25901680, 26344197, 29143818]; RPS6 (IntAct/BioGRID) [PMID 22939629, 25901680, 26344197, 29143818, 29568061]; RPS6KB2 (BioGRID) [PMID 30320934]; RPS7 (IntAct/BioGRID) [PMID 22939629, 25901680, 26344197, 29143818]; RPS8 (IntAct/BioGRID) [PMID 22939629, 25901680, 26344197, 29143818]; RPS9 (IntAct/BioGRID) [PMID 22939629, 25901680, 26344197, 29143818]; RPSA (IntAct/BioGRID) [PMID 22939629, 25901680, 26344197, 28877994, 29143818]; RRBP1 (IntAct) [PMID 28877994]; RRP12 (BioGRID) [PMID 26186194]; RRP1B (IntAct) [PMID 20926688]; RRS1 (IntAct/BioGRID) [PMID 22939629, 28514442, 33961781]; RSL1D1 (BioGRID) [PMID 33961781]; RSPRY1 (IntAct) [PMID 28877994]; SAFB (IntAct) [PMID 28877994]; SART3 (IntAct/BioGRID) [PMID 28514442]; SBDS (BioGRID) [PMID 19602484]; SDC4 (IntAct) [PMID 28877994]; SEC13 (IntAct) [PMID 28877994].
RPL6 interacts with SEC23A (IntAct) [PMID 28877994]; SEC23B (IntAct) [PMID 28877994]; SEC24C (IntAct) [PMID 28877994]; SEC61B (BioGRID) [PMID 25877867, 35271311]; SEH1L (IntAct) [PMID 28877994]; SEL1L (BioGRID) [PMID 21988832]; SEMA7A (IntAct) [PMID 28877994]; SEPHS1 (IntAct) [PMID 28877994]; SEPTIN2 (IntAct) [PMID 28877994]; SEPTIN7 (IntAct) [PMID 28877994]; SERPINA11 (IntAct/BioGRID) [PMID 30021884]; SERPINH1 (IntAct) [PMID 28877994]; SET (IntAct) [PMID 28877994]; SETD1A (IntAct) [PMID 28877994]; SF1 (IntAct) [PMID 28877994]; SFPQ (IntAct) [PMID 28877994]; SGF29 (IntAct) [PMID 28877994]; SGTA (IntAct) [PMID 28877994]; SH3GL1 (IntAct) [PMID 28877994]; SH3KBP1 (IntAct) [PMID 28877994]; SHKBP1 (IntAct) [PMID 28877994]; SIPA1L3 (IntAct) [PMID 28877994]; SIRT1 (IntAct/BioGRID) [PMID 26186194, 28514442]; SIRT7 (BioGRID) [PMID 22586326]; SLBP (IntAct) [PMID 28877994].
RPL6 interacts with SLC25A5 (BioGRID) [PMID 22939629]; SMN1 (IntAct/BioGRID) [PMID 19928837, 28877994]; SMN2 (IntAct/BioGRID) [PMID 19928837, 28877994]; SMTN (IntAct) [PMID 28877994]; SNAI1 (BioGRID) [PMID 29331416]; SNCA (BioGRID) [PMID 36634849]; SNIP1 (BioGRID) [PMID 30404004]; SNRNP70 (IntAct/BioGRID) [PMID 28877994, 29802200]; SNU13 (BioGRID) [PMID 22939629]; SNW1 (IntAct) [PMID 28877994]; SNX9 (IntAct) [PMID 28877994]; SORBS1 (IntAct) [PMID 28877994]; SORBS2 (IntAct) [PMID 28877994]; SOX2 (BioGRID) [PMID 34732716]; SPDL1 (BioGRID) [PMID 30258100]; SPINT1 (IntAct) [PMID 28877994]; SPTAN1 (IntAct) [PMID 28877994]; SPTBN1 (IntAct) [PMID 28877994]; SQSTM1 (IntAct) [PMID 28877994]; SRC (IntAct) [PMID 28877994]; SRP14 (BioGRID) [PMID 22939629]; SRP19 (BioGRID) [PMID 35271311]; SRP68 (BioGRID) [PMID 35271311]; SRP72 (BioGRID) [PMID 35271311]; SRP9 (BioGRID) [PMID 35271311].
RPL6 interacts with SRRM2 (IntAct/BioGRID) [PMID 26344197, 28877994]; SRRT (IntAct) [PMID 28877994]; SRSF10 (BioGRID) [PMID 26186194]; SRSF5 (BioGRID) [PMID 33961781]; SSR1 (IntAct) [PMID 28877994]; STAU1 (IntAct/BioGRID/HPRD) [PMID 15121898, 15303970, 23125841, 30948266]; STAU2 (BioGRID) [PMID 26186194]; STOML2 (IntAct) [PMID 28877994]; STON2 (IntAct) [PMID 28877994]; SURF6 (IntAct/BioGRID) [PMID 26186194, 28514442, 33961781]; SVIL (IntAct/BioGRID) [PMID 30021884]; TAF1 (BIND) [PMID 12808131]; TAGLN (IntAct) [PMID 32774160]; TARDBP (BioGRID) [PMID 20020773]; TEX101 (IntAct/BioGRID) [PMID 30097533]; TFCP2 (BioGRID) [PMID 31501420]; THOC5 (IntAct/BioGRID) [PMID 26496610]; TIPARP (BioGRID) [PMID 35439318]; TMPO (BioGRID) [PMID 28902428]; TNF (BioGRID) [PMID 27545878]; TNIP2 (HPRD) [PMID 14743216]; TOP2A (BioGRID) [PMID 35271311]; TP53 (BioGRID) [PMID 23443559, 32807901]; TPR (BioGRID) [PMID 22939629]; TPT1 (IntAct) [PMID 27607350].
RPL6 interacts with TRA2A (BioGRID) [PMID 26186194]; TRIM23 (BioGRID) [PMID 35844135]; TRIM25 (BioGRID) [PMID 29117863]; TRIM3 (BioGRID) [PMID 30542119]; TRIM31 (BioGRID) [PMID 34650049]; TRIM37 (BioGRID) [PMID 32908313]; TRIM67 (BioGRID) [PMID 36215168]; TRIP12 (IntAct/BioGRID) [PMID 30021884]; TRIP4 (BioGRID) [PMID 27684187]; TSPYL1 (IntAct/BioGRID) [PMID 24981860]; TUBG1 (BioGRID) [PMID 23443559]; TUFM (BioGRID) [PMID 22939629]; TUT7 (BioGRID) [PMID 33961781]; U2AF2 (BioGRID) [PMID 22939629]; UBA52 (IntAct) [PMID 25901680, 29143818, 33479117]; UBC (IntAct) [PMID 26496610]; UBE2O (BioGRID) [PMID 36273042]; UBL4A (BioGRID) [PMID 23246001]; UFL1 (BioGRID) [PMID 32807901]; UPF1 (IntAct/BioGRID) [PMID 26186194, 28514442]; UQCRB (BioGRID) [PMID 22939629]; USP14 (BioGRID) [PMID 30425250]; UTP23 (BioGRID) [PMID 33961781]; VCAM1 (IntAct) [PMID 22623428]; VCP (BioGRID) [PMID 23383273, 35562734].
RPL6 interacts with VHL (BioGRID) [PMID 27196060]; VRK1 (BioGRID) [PMID 28927264]; WDR5 (BioGRID) [PMID 33022573]; WWOX (BioGRID) [PMID 24550385]; WWP2 (BioGRID) [PMID 31048545]; XPO1 (BioGRID) [PMID 26673895]; YAP1 (BioGRID) [PMID 25796446, 31501420]; YBX1 (BioGRID) [PMID 26186194, 33961781]; YBX3 (IntAct/BioGRID) [PMID 28514442]; YWHAE (BioGRID) [PMID 20462248]; YWHAZ (IntAct) [PMID 15161933]; ZBTB11 (IntAct/BioGRID) [PMID 26186194, 28514442]; ZBTB2 (BioGRID) [PMID 33301849]; ZC3H18 (IntAct/BioGRID) [PMID 26344197, 29298432]; ZEB1 (BioGRID) [PMID 34462429]; ZNF346 (BioGRID) [PMID 33961781]; ZNF668 (BioGRID) [PMID 33961781]; ZNF746 (BioGRID) [PMID 25315684]; ZNF771 (BioGRID) [PMID 33961781]; ZRANB1 (BioGRID) [PMID 35944360].
RPL6 is in a complex with ACTA2 (CORUM) [PMID 12777385]; ACTG2 (CORUM) [PMID 12777385]; BRIX1 (CORUM) [PMID 12777385]; CDC37 (CORUM) [PMID 14743216]; CHUK (CORUM) [PMID 14743216]; DDX21 (CORUM) [PMID 12777385]; DDX3X (CORUM) [PMID 14743216]; DHX9 (CORUM) [PMID 12777385]; EBNA1BP2 (CORUM) [PMID 12777385]; EEF1A1 (CORUM) [PMID 12777385]; EEF2 (CORUM) [PMID 12777385]; FAU (CORUM) [PMID 14681386]; FBL (CORUM) [PMID 12777385, 14743216]; GLG1 (CORUM) [PMID 14743216]; GNL3 (CORUM) [PMID 12777385]; GTF2I (CORUM) [PMID 14743216]; H1-10 (CORUM) [PMID 12777385]; H1-3 (CORUM) [PMID 12777385]; H2BC14 (CORUM) [PMID 12777385]; HNRNPA1 (CORUM) [PMID 12777385]; HNRNPM (CORUM) [PMID 12777385]; HNRNPU (CORUM) [PMID 12777385]; HSP90AA1 (CORUM) [PMID 14743216]; HSP90AB1 (CORUM) [PMID 14743216]; IGF2BP1 (CORUM) [PMID 12777385].
RPL6 is in a complex with IKBKB (CORUM) [PMID 14743216]; IKBKG (CORUM) [PMID 14743216]; ILF2 (CORUM) [PMID 12777385]; ILF3 (CORUM) [PMID 12777385]; LUC7L2 (CORUM) [PMID 12777385]; LYAR (CORUM) [PMID 12777385]; MAP3K14 (CORUM) [PMID 14743216]; MAP3K8 (CORUM) [PMID 14743216]; MYBBP1A (CORUM) [PMID 12777385]; NAP1L1 (CORUM) [PMID 12777385]; NCL (CORUM) [PMID 12777385]; NFKB1 (CORUM) [PMID 14743216]; NFKB2 (CORUM) [PMID 14743216]; NFKBIA (CORUM) [PMID 14743216]; NFKBIB (CORUM) [PMID 14743216]; NOLC1 (CORUM) [PMID 12777385]; NOP56 (CORUM) [PMID 12777385]; NOP58 (CORUM) [PMID 12777385]; NPM1 (CORUM) [PMID 12777385]; PWP1 (CORUM) [PMID 12777385]; RBM28 (CORUM) [PMID 12777385]; REL (CORUM) [PMID 14743216]; RELA (CORUM) [PMID 14743216]; RELB (CORUM) [PMID 14743216]; RNA28S5 (IntAct) [PMID 14681455, 25901680, 26684695, 30075139, 34081545, 36517592].
RPL6 is in a complex with RNA5-8S5 (IntAct) [PMID 14681455, 25901680, 26684695, 30075139, 34081545, 36517592]; RNA5S17 (IntAct) [PMID 14681455, 25901680, 26684695, 30075139, 34081545, 36517592]; RPL10 (IntAct/CORUM) [PMID 12777385, 14681386, 14681455, 25901680, 26684695, 30075139 and 2 more]; RPL10A (IntAct/CORUM) [PMID 12777385, 14681386, 14681455, 25901680, 26684695, 30075139 and 2 more]; RPL10L (IntAct) [PMID 14681455, 25901680, 30075139]; RPL11 (IntAct/CORUM) [PMID 12777385, 14681386, 14681455, 25901680, 26684695, 30075139 and 2 more]; RPL12 (IntAct/CORUM) [PMID 12777385, 14681386, 14681455, 25901680, 26684695, 30075139 and 2 more]; RPL13 (IntAct/CORUM) [PMID 12777385, 14681386, 14681455, 25901680, 26684695, 30075139 and 2 more]; RPL13A (IntAct/CORUM) [PMID 12777385, 14681386, 14681455, 25901680, 26684695, 30075139 and 2 more]; RPL14 (IntAct/CORUM) [PMID 12777385, 14681386, 14681455, 25901680, 26684695, 30075139 and 2 more]; RPL15 (IntAct/CORUM) [PMID 12777385, 14681386, 14681455, 25901680, 26684695, 30075139 and 2 more]; RPL17 (IntAct/CORUM) [PMID 12777385, 14681386, 14681455, 25901680, 26684695, 30075139 and 2 more]; RPL18 (IntAct/CORUM) [PMID 12777385, 14681386, 14681455, 25901680, 26684695, 30075139 and 2 more]; RPL18A (IntAct/CORUM) [PMID 12777385, 14681386, 14681455, 25901680, 26684695, 30075139 and 2 more]; RPL19 (IntAct/CORUM) [PMID 12777385, 14681386, 14681455, 25901680, 26684695, 30075139 and 2 more]; RPL21 (IntAct/CORUM) [PMID 12777385, 14681386, 14681455, 25901680, 26684695, 30075139 and 2 more]; RPL22 (CORUM) [PMID 12777385, 14681386]; RPL23 (IntAct/CORUM) [PMID 12777385, 14681386, 14681455, 25901680, 26684695, 30075139 and 2 more]; RPL23A (IntAct/CORUM) [PMID 12777385, 14681386, 14681455, 25901680, 26684695, 30075139 and 2 more]; RPL24 (IntAct/CORUM) [PMID 12777385, 14681386, 14681455, 25901680, 26684695, 30075139 and 2 more]; RPL26 (CORUM) [PMID 12777385, 14681386]; RPL27 (IntAct/CORUM) [PMID 12777385, 14681386, 14681455, 25901680, 26684695, 30075139 and 2 more]; RPL27A (IntAct/CORUM) [PMID 12777385, 14681386, 14681455, 25901680, 26684695, 30075139 and 2 more]; RPL28 (IntAct/CORUM) [PMID 12777385, 14681386, 14681455, 25901680, 26684695, 30075139 and 2 more]; RPL29 (IntAct/CORUM) [PMID 12777385, 14681386, 14681455, 25901680, 26684695, 30075139 and 2 more].
RPL6 is in a complex with RPL3 (IntAct/CORUM) [PMID 12777385, 14681386, 14681455, 25901680, 30075139]; RPL30 (IntAct/CORUM) [PMID 12777385, 14681386, 14681455, 14743216, 25901680, 26684695 and 3 more]; RPL31 (IntAct/CORUM) [PMID 12777385, 14681386, 14681455, 25901680, 26684695, 30075139 and 2 more]; RPL32 (IntAct/CORUM) [PMID 12777385, 14681386, 14681455, 25901680, 26684695, 30075139 and 2 more]; RPL34 (IntAct/CORUM) [PMID 14681386, 14681455, 25901680, 26684695, 30075139, 34081545 and 1 more]; RPL35 (IntAct/CORUM) [PMID 12777385, 14681386, 14681455, 25901680, 26684695, 30075139 and 2 more]; RPL35A (IntAct/CORUM) [PMID 12777385, 14681386, 14681455, 25901680, 26684695, 30075139 and 2 more]; RPL36 (IntAct/CORUM) [PMID 12777385, 14681386, 14681455, 25901680, 26684695, 30075139 and 2 more]; RPL36A (IntAct/CORUM) [PMID 12777385, 14681386, 14681455, 25901680, 26684695, 30075139 and 2 more]; RPL37 (IntAct/CORUM) [PMID 14681386, 14681455, 25901680, 26684695, 30075139, 34081545 and 1 more]; RPL37A (IntAct/CORUM) [PMID 12777385, 14681386, 14681455, 25901680, 26684695, 30075139 and 2 more]; RPL38 (IntAct/CORUM) [PMID 14681386, 14681455, 25901680, 26684695, 30075139, 34081545 and 1 more]; RPL39 (IntAct/CORUM) [PMID 12777385, 14681386, 14681455, 25901680, 26684695, 30075139 and 2 more]; RPL39L (IntAct) [PMID 14681455, 25901680, 30075139]; RPL3L (IntAct) [PMID 14681455, 25901680, 26684695, 30075139, 34081545, 36517592]; RPL4 (IntAct/CORUM) [PMID 12777385, 14681386, 14681455, 14743216, 25901680, 26684695 and 3 more]; RPL41 (IntAct/CORUM) [PMID 14681386, 14681455, 25901680, 26684695, 30075139, 34081545 and 1 more]; RPL5 (IntAct/CORUM) [PMID 12777385, 14681386, 14681455, 25901680, 26684695, 30075139 and 2 more]; RPL7 (IntAct/CORUM) [PMID 12777385, 14681386, 14681455, 25901680, 26684695, 30075139 and 2 more]; RPL7A (IntAct/CORUM) [PMID 12777385, 14681386, 14681455, 25901680, 26684695, 30075139 and 2 more]; RPL8 (IntAct/CORUM) [PMID 12777385, 14681386, 14681455, 14743216, 25901680, 26684695 and 3 more]; RPL9 (IntAct/CORUM) [PMID 12777385, 14681386, 14681455, 25901680, 26684695, 30075139 and 2 more]; RPL9P7 (IntAct/CORUM) [PMID 12777385, 14681386, 14681455, 25901680, 26684695, 30075139 and 2 more]; RPL9P8 (IntAct/CORUM) [PMID 12777385, 14681386, 14681455, 25901680, 26684695, 30075139 and 2 more]; RPLP0 (IntAct/CORUM) [PMID 12777385, 14681386, 14681455, 25901680, 26684695, 30075139 and 2 more].
RPL6 is in a complex with RPLP1 (IntAct/CORUM) [PMID 12777385, 14681386, 14681455, 25901680, 26684695, 30075139 and 2 more]; RPLP2 (IntAct/CORUM) [PMID 12777385, 14681386, 14681455, 25901680, 26684695, 30075139 and 2 more]; RPS10 (CORUM) [PMID 14681386]; RPS11 (CORUM) [PMID 12777385, 14681386, 14743216]; RPS12 (CORUM) [PMID 12777385, 14681386]; RPS13 (CORUM) [PMID 12777385, 14681386, 14743216]; RPS14 (CORUM) [PMID 12777385, 14681386]; RPS15 (CORUM) [PMID 12777385, 14681386]; RPS15A (CORUM) [PMID 12777385, 14681386]; RPS16 (CORUM) [PMID 12777385, 14681386]; RPS17 (CORUM) [PMID 12777385, 14681386]; RPS18 (CORUM) [PMID 12777385, 14681386]; RPS19 (CORUM) [PMID 14681386]; RPS2 (CORUM) [PMID 12777385, 14681386]; RPS20 (CORUM) [PMID 14681386]; RPS21 (CORUM) [PMID 14681386]; RPS23 (CORUM) [PMID 12777385, 14681386]; RPS24 (CORUM) [PMID 12777385, 14681386]; RPS25 (CORUM) [PMID 14681386]; RPS26 (CORUM) [PMID 14681386]; RPS27 (CORUM) [PMID 14681386]; RPS27A (CORUM) [PMID 14681386]; RPS28 (CORUM) [PMID 14681386]; RPS29 (CORUM) [PMID 12777385, 14681386]; RPS3 (CORUM) [PMID 14681386].
RPL6 is in a complex with RPS3A (CORUM) [PMID 12777385, 14681386]; RPS4X (CORUM) [PMID 14681386]; RPS4Y1 (CORUM) [PMID 14681386]; RPS5 (CORUM) [PMID 14681386]; RPS6 (CORUM) [PMID 12777385, 14681386]; RPS7 (CORUM) [PMID 12777385, 14681386]; RPS8 (CORUM) [PMID 12777385, 14681386]; RPS9 (CORUM) [PMID 12777385, 14681386]; RPSA (CORUM) [PMID 14681386]; RSL1D1 (CORUM) [PMID 12777385]; SCYL2 (CORUM) [PMID 12777385]; SLC25A5 (CORUM) [PMID 12777385]; SNU13 (CORUM) [PMID 12777385]; SRP14 (CORUM) [PMID 12777385]; SRPK1 (CORUM) [PMID 12777385]; TCOF1 (CORUM) [PMID 12777385]; TNIP2 (CORUM) [PMID 14743216]; TOP1 (CORUM) [PMID 12777385]; TUBA1A (CORUM) [PMID 12777385]; TUBB1 (CORUM) [PMID 12777385]; TUFM (CORUM) [PMID 12777385]; U2AF1 (CORUM) [PMID 12777385]; U2AF2 (CORUM) [PMID 12777385]; UBA52 (IntAct/CORUM) [PMID 14681386, 14681455, 25901680, 26684695, 30075139, 34081545 and 1 more]; YBX1 (CORUM) [PMID 12777385].